Organism: Caenorhabditis elegans
Source: Alliance of Genome Resources disease annotations
Evidence codes: IEA electronic annotation

Associated genes (1):
- kel-10 (Kelch repeat-containing protein kel-10): implicated via orthology, IEA based on KLHL10 (Hsa)

Disease: spermatogenic failure 11
A spermatogenic failure that is characterized by autosomal dominant inheritance of oligozoospermia and in some cases teratozoospermia and/or moderate asthenozoospermia that has material basis in mutation in the KLHL10 gene on chromosome 17q21.
Identifier: DOID:0070180
Synonyms: KLHL10-RELATED CONDITION; SPGF11
Parent terms: is a autosomal dominant disease; is a spermatogenic failure
